# guanine nucleotide transmembrane transporter activity

Organism: Sus scrofa
Source: Gene Ontology annotations
Aspect: molecular function
Evidence codes: IEA electronic annotation

Enables the transfer of guanine nucleotides (GMP, GDP, and GTP) from one side of a membrane to the other.

Genes annotated directly (1):
- SLC17A9 (solute carrier family 17 member 9): enables, IEA

Further genes annotated to more specific terms (1):
LRRC8A

Identifier: GO:0001409
Parent terms: is a purine nucleotide transmembrane transporter activity
Child terms with annotated genes: cyclic-GMP-AMP transmembrane transporter activity (1)
